# naltrexone

Organism: Homo sapiens
Source: Probes & Drugs

Targets (4):
- OPRK1 (opioid receptor kappa 1): biochemical pActivity 8.84
- OPRM1 (opioid receptor mu 1): biochemical pActivity 9.07
- OPRD1 (opioid receptor delta 1): biochemical pActivity 6.84
- MOR1: biochemical pActivity 9.15
